Cell type: Natural killer T cells
Species: Homo sapiens
Database: PanglaoDB
Organ: Immune system
Germ layer: Mesoderm

Canonical markers (23):
- GATA3 (GATA binding protein 3)
- ITGB2 (integrin subunit beta 2)
- GZMB (granzyme B)
- S1PR1 (sphingosine-1-phosphate receptor 1)
- ZBTB16 (zinc finger and BTB domain containing 16)
- IL17RA (interleukin 17 receptor A)
- NR4A1 (nuclear receptor subfamily 4 group A member 1)
- IL12RB1 (interleukin 12 receptor subunit beta 1)
- IL2RB (interleukin 2 receptor subunit beta)
- CXCR4 (C-X-C motif chemokine receptor 4)
- IL12RB2 (interleukin 12 receptor subunit beta 2)
- STYK1 (STY kinase 1)
- NCAM1 (neural cell adhesion molecule 1)
- RORA (RAR related orphan receptor A)
- SLAMF7 (SLAM family member 7)
- TNFRSF8 (TNF receptor superfamily member 8)
- TCF7 (transcription factor 7)
- KLRB1 (killer cell lectin like receptor B1)
- MAP3K8 (mitogen-activated protein kinase kinase kinase 8)
- CD44 (CD44 molecule (IN blood group))
- PRF1 (perforin 1)
- EGR1 (early growth response 1)
- TBX21 (T-box transcription factor 21)
